Organism: Mus musculus (genes given as human orthologs)
Source: Harmonizome dataset Allen Brain Atlas Adult Mouse Brain Tissue Gene Expression Profiles
Set type: tissue
Association: gene-tissue associations by differential expression of gene across tissues
Measurement: gene expression by in situ hybridization

High expression (431):
ARHGAP6, SLC22A16, LRRC72, MYNN, LIPN, RNF41, IL17F, SLC12A4, ZNF43, PLA2R1, BRCA1, AUNIP, DNAH7, NOX4, TECTA, RIC1, NOM1, TAL2, ARHGAP19, FAM161A, AIDA, RIMKLB, NIM1K, CAPN13, EPB41L4A,
GGNBP2, DCSTAMP, ADAMTS2, EFL1, GC, CDC7, NUP155, CPXCR1, CST5, LRIT2, PITX2, C1orf146, IQCK, PYY, FOXB1, GJB3, AHCTF1, ATE1, USP35, PCYT1A, RSAD2, RAB9A, ZNF639, ZDHHC24, GLB1L,
CREBZF, SYCE1, DPH2, RABL2A, PFDN5, SDC2, DPEP2, RBL1, PPM1N, OC90, ODAD4, CLEC4G, AMDHD2, ERBB4, SETDB1, PTK6, SOX11, UGT1A1, WFDC8, KANSL1L, ZBED3, PPEF2, DENND2B, FOXA1, QRICH2,
MRGPRD, CLIC6, IDS, IQCB1, NKG7, MORC3, SPMAP1, CCNC, ADGB, CFAP77, CTXN2, TMEM126A, IFIT1, DUSP2, EBF3, LRRC63, NKTR, ADCYAP1, CUBN, TACR3, RFX7, ZNF23, IPO9, CALCRL, ALK,
PAM, CDHR2, COL4A2, HSPA13, LAMP3, C2orf80, SEMA4C, IL4R, NIF3L1, PLA2G12A, CNTN5, MDH1B, KLF2, ANGPT1, TEDDM1, FAM161B, BDNF, ATG2B, B4GALT4, CASTOR2, NOTO, A1BG, KRT14, MS4A8, GPR45,
USP29, PREX1, SCGB1A1, NKAIN2, CFAP107, TRARG1, CYP21A2, GLYR1, GHSR, RPS8, ZNF773, CCL24, NCAM1, SLC26A1, DNASE1L3, RAB9B, PRKAA2, AASDHPPT, PPP1R14C, VPS18, OR51F2, TMPRSS11A, ABHD8, RPS27L, MTHFD2L,
ZIC4, HPRT1, GJD4, ZFYVE16, WNT5A, KCNQ1, GTF3C2, MACROH2A1, BTN2A2, GLRX2, KRTCAP2, CREBRF, CCDC82, BATF3, CNR2, KREMEN2, CPA4, GK2, MMP20, C2orf68, HUWE1, PKP3, SERPINB4, ANKS6, SP4,
TSR2, SMARCA5, SPAG16, ADRA2A, PITHD1, PRSS50, AKR7A2, GALNS, LRCH1, TRAPPC12, DUSP11, USP22, CASP4, VKORC1L1, GATC, CACNA2D1, GSPT2, DNHD1, TMTC4, PIGV, CLEC1B, SELP, ECE2, DCN, DOP1A,
ARMC12, MTX2, TWIST2, GHRHR, SLC37A1, SERPINA11, SH2D7, VPS51, PCDHA3, DCTN4, CERS5, CMA1, LYSMD3, CD44, HCRT, PLAGL1, PILRA, IZUMO1, DDX55, SPATA24, HDAC11, DDB2, HOXC9, HINT2, ZFP57,
MAP1S, ANKMY2, EDNRA, MCFD2, CCDC15, SDHAF3, AADAT, GRM2, DYNLRB1, TMPRSS11E, ZNF394, FGF21, SRFBP1, CDK18, CARMIL3, AK2, CEP128, CLRN1, GRTP1, AGBL3, PSMB4, BIRC3, LSM1, KCTD10, LEPR,
SPCS1, RPS23, CUTC, PLXDC2, CISH, LY6G5B, SPACA7, NPHS2, COL4A1, MRGPRE, BMP10, KAZN, PLEKHH2, NOVA1, TMPO, SNAPC1, SCG2, TRA2B, GDPD3, PLA2G1B, SPMAP2L, IZUMO3, NEU4, CASP2, TRAF3IP2,
RRM1, BEX1, TM2D3, SERPINA12, ASL, MAB21L1, EXOSC10, MAPT, SART1, TSTD1, ARHGAP27, ACMSD, SERPINA10, KIAA1328, DYNC2H1, BAG2, CCDC61, CNFN, AGXT2, SMAD5, FAM149A, HPX, OGFOD1, TEX47, RSPH3,
RP1L1, PACC1, CD69, BLOC1S2, TENT5A, INTS3, CDH5, AMBN, POU2F2, WFDC5, SRSF3, SENP1, SRMS, C2, GASK1A, B3GNT1, PIK3R4, CNGA4, AFM, CSN2, CRELD1, ICA1L, SCRIB, NFRKB, CD177,
FGF3, MLYCD, PTGER1, C1S, TRO, NOS3, IL6R, LRRC19, BLOC1S4, CALCR, HGD, NIPAL3, JAG1, MCM3, ELF1, CHCHD1, PGLYRP3, IFNLR1, RHOC, BLTP1, HSPG2, KEAP1, MED11, NTSR1, BBS4,
BIK, CD99L2, CD300LD, SAMHD1, APEX2, C1orf50, PHETA2, COL6A6, ZSCAN10, KMT2E, ASNSD1, ALDH1A3, PGRMC1, AMY2B, GZMK, NSG2, CLU, C1D, EBPL, ADAM28, RPL37, ZNF462, FBXL2, ANKRD23, ADIPOQ,
FBXO10, CGREF1, L3MBTL1, NXPH1, DGKA, RPS24, HEPHL1, GALR1, CLDN7, MYOM3, CBLN4, QRFP, ACOT4, SPG7, MYD88, POLE, DDX39A, FAM3C, CD300C, ADAM7, ZFR2, ZNF410, HPN, DTYMK, ARRDC3,
ZDBF2, NAGS, CNTNAP4, MYH7, MYL9, CFAP52, STK33, AVPR1A, RIPK2, RAC2, GPLD1, MSRB2, SYPL2, HJV, QPCTL, OBI1, HDAC6, LRRC24, BEND7, SETD5, PARP12, PIGL, COL11A2, EEF1G, TNFRSF10A,
CDK20, TP53I13, FCGR2B, ST8SIA3, MAPK1IP1L, POSTN

Low expression (489):
SLC38A9, ADGRG7, FIRRM, SNIP1, FBXO47, MRPL46, GDNF, TRMT13, RNF181, RAB4B, KLK8, DHDH, METTL24, CYP4A11, KCNK6, WDR76, PHF21B, ADTRP, MANBAL, ZBTB35, BFSP1, MRGPRX1, TCEANC2, UBA1, CD70,
ANKRD53, PRKD2, FAM78A, RIBC1, EDEM2, TBX20, PAQR3, MAB21L4, RNF19A, CEP76, TRIML1, TPRG1, TTC36, SEC14L4, PPP3CC, DNAAF3, PRSS46P, GCM1, PRSS35, SRARP, UNC13D, BCL2L15, OLFM4, EXOC2, CCDC110,
C16orf46, HEBP2, LZTS1, PEBP4, GPBAR1, FOXK1, ACE2, FGD4, DSC1, GTSF1L, CD53, SPECC1, STARD3, RAB5IF, C6orf120, TMEM60, SHBG, MZT1, TPPP2, BLZF1, GPR63, RHBDD3, RMC1, ELAPOR2, SCO1,
DMRT2, DNAH14, FBXL14, TTC9B, SORBS1, SPICE1, HMGCL, MAD2L1, PRADC1, LPP, FBXL18, GORAB, CCDC102A, SP6, PLEKHA4, RNF4, MIA2, ASB10, DIO3, SPTY2D1, THAP7, MCEE, CD3D, GRXCR1, HSH2D,
GRIN2A, PGPEP1, APBA2, SMCO2, SUN3, ZNF800, METTL13, KLC3, SYNRG, DACT1, ADRA1D, MYO1F, REG3A, KDM2B, CCDC166, CSTF1, SLC16A8, KLF12, SNTB2, RAB32, SMCR8, TFEB, S100A14, ZFAND1, ANKLE1,
EHD1, PPP1R14B, DNAI1, EFR3A, SCMH1, ATF7IP2, GRAMD2A, EIF1AD, PLEKHG4, ZNF282, ZNF174, ANXA6, GSTK1, KLHL6, SMTNL1, MYCT1, FAM47A, CD8A, RNF207, CD40LG, MRPL53, E2F8, THOC2, DGKE, ITPA,
TRIAP1, ZNF672, ICE2, POLI, C8G, ACP3, RIPK1, ABCC1, NAALADL1, DUSP5, TUT4, BABAM2, SLC10A3, IL13, RIN3, ZBTB43, SLC41A2, NPM3, LRRC38, ZNF775, GBP4, TECRL, TDP2, FAM228B, ATG14,
CFAP70, RAB11B, CRTAM, MED9, ZNF469, SYNGR4, NCAPD2, PROS1, CABCOCO1, ALOX12B, LZTS2, ECRG4, FOXI2, LMNB1, UFM1, CABP2, ROBO4, CBY2, POP5, CYP1A2, LIAT1, KLHL20, ORMDL2, C1QTNF5, LOC728763,
GEMIN8, KLHL40, RTN4RL2, CIMIP4, ADAD1, RBM20, CDK6, PSMB10, PHOSPHO1, C8A, SCFD2, KRT75, DMAC1, FKBP7, RRAS, RAD1, VSX1, INCA1, IL20RA, POLD3, TMEM135, BCL9L, TAF1C, DCUN1D3, R3HCC1L,
PABPC1L, CCDC174, RBMX, DESI2, HYAL2, ZNF277, KDM7A, CHCT1, MANEA, KDM5C, MMP19, SLC37A4, DFFA, JPH1, MIA3, CCDC169-SOHLH2, NAPA, ARHGEF37, SOX30, PLAG1, AIFM1, TAS2R38, CSGALNACT1, NKAPL, ADORA2A,
PRKCZ, STK10, KLHDC1, WDR59, MRE11, TNS4, SLC60A2, SERTAD2, GATA4, CFAP184, MFSD8, KIF9, NKAIN3, GPR152, PEDS1, KHDC4, CD36, SUCNR1, SELENOK, POLRMT, PNPLA5, RPGRIP1L, ZC3H18, ENTPD7, NDST3,
CHDH, KCNH2, FCER1A, JAGN1, MED26, DACT2, TMEM202, PRRG2, ABO, LRRN4, MTERF1, ENTR1, TRIM65, DTWD1, PYCR1, GLTPD2, RXFP4, CFAP91, LGALSL, TTC23, MZB1, ERCC6L2, MS4A1, DIMT1, SLC66A2,
TRIM72, TMEM220, MRRF, TAS2R14, MSC, TUFT1, FAM90A1, MEGF10, NSMCE3, KIF20A, CDC40, PIN4, POLR1F, SF3B5, PHF21A, FITM2, ADGRG3, NIT1, NHP2, SLC7A2, SLC75A1, RBP2, TTC9, NQO1, MRPL55,
NIPA2, CDX4, MLLT10, FOXR2, RCOR1, ZKSCAN3, ARV1, WDR19, WDR44, TEX55, FLNC, MEIOC, ZDHHC3, PIK3R6, GDF10, ASPRV1, PXMP2, COXFA4L3, HOXB2, ADORA1, NQO2, COL20A1, NAIF1, CERS6, C17orf67,
DNAJC28, HOXB5, NPEPL1, KRT76, RUNX1T1, SIGLEC8, LRRC56, TESC, TSEN54, MCAT, SLC29A2, MTDH, PLPP6, TREH, TMEM230, FLT4, PALS2, ABCE1, C2orf76, TWIST1, PPM1L, ZNF48, GANC, KCTD17, H3C15,
TMEM139, TOPBP1, UGGT1, NOL8, ANAPC11, BCDIN3D, DPM1, JMJD1C, RBM22, HPS6, RFT1, ENPEP, MCHR1, ZNF8, ESCO2, OTC, CCR1, ADGRF3, SHROOM4, ZNF296, RAB33B, APOB, YBX2, CFAP119, SDF2L1,
ITGA6, CMTM2, PLEKHO1, TNFSF12, CPN2, CDV3, VIPR1, B3GALNT2, HAUS3, PADI3, SYCN, C1QTNF12, ZBTB18, PACRG, SMC4, TOGARAM1, ANKRD12, LGI1, HMG20B, NIFK, ZBTB45, ERF, PGM5, GPR180, WDR89,
B4GALNT3, COPS9, TM6SF1, ZBTB11, GPR137C, VWA3B, CFAP53, GBGT1, ALOXE3, SKIC2, BLM, ITPRIP, CFAP57, IL23A, DIAPH1, GPR157, CRB2, TTC24, C2orf81, CCNA1, TMEM106A, IFNB1, FILIP1L, INTS6, NANOS2,
ARAP3, PAX2, IGFN1, NPPC, KLB, MYF5, C5orf47, ANKRD33B, MCU, ULBP1, SEPTIN6, CLMB, MTR, ODAD3, GPR84, LOC100129520, AOAH, ADGRD1, TBXA2R, VGLL3, EPOP, INSM1, NPM2, AP4S1, AKAP14,
DMRTC2, CENATAC, CLEC4F, ZSCAN12, PRAM1, ZFAND4, P3H2, SOST, SPOUT1, RUVBL2, POMT1, NCBP1, HOXC10, FGF9

Gene set: Posterior hypothalamic nucleus
A nucleus of nerve cells in the posterior hypothalamic region, above the lateral and medial nuclei of the mammillary body; it has major brain stem connections via periventricular fibers and the dorsal longitudinal fasciculus. (BRENDA Tissue and Enzyme Source Ontology, BTO_0002461)
